Organism: Homo sapiens
Source: miEAA, miRTarBase mature

microRNAs (24):
hsa-miR-1226-5p, hsa-miR-16-5p, hsa-miR-3126-5p, hsa-miR-3682-3p, hsa-miR-3691-3p, hsa-miR-378a-3p, hsa-miR-4510, hsa-miR-484, hsa-miR-515-5p, hsa-miR-519d-5p, hsa-miR-519e-5p, hsa-miR-526b-5p, hsa-miR-5571-5p, hsa-miR-5695, hsa-miR-582-5p, hsa-miR-6127, hsa-miR-6129, hsa-miR-6130, hsa-miR-6133, hsa-miR-629-3p, hsa-miR-6734-5p, hsa-miR-6834-5p, hsa-miR-6875-5p, hsa-miR-7-5p

microRNA set: AGK
